17533364-Table3
Homo sapiens, Harmonizome dataset GeneSigDB Published Gene Signatures

Study: PMID:17533364
Link: http://genesigdb.org/genesigdb/signaturedetail.jsp?signatureId=17533364-Table3
Set type: PubMedID
Association: gene-PubMedID associations by PubMedID of publication reporting gene signature
Measurement: association by data aggregation

Genes (48):
TMEM97 CAMTA1 MACF1 LPIN1 ATP5ME UGDH GAK TAF1B BIRC5 PRKACB RAB3B ODC1 BRIP1 SMIM20 TK1 PACRGL NME1-NME2 BEND4 NSD2 SH3GLB1 MRPS7 BRCA1 DDX1 LYAR SLC25A10
JMJD6 SLBP CTBP1 GREB1 FABP3 PRKCZ EIF4A3 RBPJ NCAPG TACC3 LUC7L3 KPNA2 RRM2 SRSF2 RNF11 ANAPC11 PRDM2 MED28 ETV4 PYCR1 P4HB MRPL58 DHX15
